caudal vein
Danio rerio, FishEnrichr library Phenotype GeneRIF Predicted zscore

Set type: genes predicted for the term from their co-expression with genes already linked to it

Genes (87):
- abcc6a (ATP binding cassette subfamily C member 6a)
- ackr3b (atypical chemokine receptor 3b)
- acvrl1 (activin A receptor like type 1)
- amotl2a (angiomotin like 2a)
- cav1 (caveolin 1)
- ccdc80 (coiled-coil domain containing 80)
- cdh5 (cadherin 5)
- cemip2 (cell migration inducing hyaluronidase 2)
- cldn5a (claudin 5a)
- cldne (claudin e)
- cnn2 (calponin 2)
- creb3l2 (cAMP responsive element binding protein 3 like 2)
- crip2 (cysteine rich protein 2)
- cyp26b1 (cytochrome P450 family 26 subfamily B member 1)
- dlc (deltaC)
- dlx4b (distal-less homeobox 4b)
- dlx5a (distal-less homeobox 5a)
- dusp6 (dual specificity phosphatase 6)
- dysf (dysferlin, limb girdle muscular dystrophy 2B (autosomal recessive))
- edn1 (endothelin 1)
- ednraa (endothelin receptor type Aa)
- efnb2b (ephrin B2b)
- ehd1b (EH domain containing 1b)
- elovl7b (ELOVL fatty acid elongase 7b)
- entpd5a (ectonucleoside triphosphate diphosphohydrolase 5a)
- ephb4b (eph receptor B4b)
- esama (endothelial cell adhesion molecule a)
- etsrp (ETS1-related protein)
- fgf3 (fibroblast growth factor 3)
- flt1 (fms related receptor tyrosine kinase 1)
- flt4 (fms related receptor tyrosine kinase 4)
- foxc1a (forkhead box C1a)
- foxc1b (forkhead box C1b)
- frem1b (Fras1 related extracellular matrix 1b)
- fzd7a (frizzled class receptor 7a)
- fzd7b (frizzled class receptor 7b)
- gata5 (GATA binding protein 5)
- gata6 (GATA binding protein 6)
- gpc4 (glypican 4)
- grhl3 (grainyhead like transcription factor 3)
- heg1 (heart development protein with EGF like domains 1)
- hes1 (hes family bHLH transcription factor 1)
- hey1 (hes related family bHLH transcription factor with YRPW motif 1)
- hey2 (hes related family bHLH transcription factor with YRPW motif 2)
- hspa12b (heat shock protein family A (Hsp70) member 12B)
- igf2b (insulin like growth factor 2b)
- ihhb (Indian hedgehog signaling molecule b)
- jam3b (junctional adhesion molecule 3b)
- jdp2b (Jun dimerization protein 2b)
- kdr (kinase insert domain receptor (a type III receptor tyrosine kinase))
- kdrl (kinase insert domain receptor like)
- klf17 (KLF transcription factor 17)
- klf6a (KLF transcription factor 6a)
- krt8 (keratin 8)
- lama5 (laminin subunit alpha 5)
- loxl3b (lysyl oxidase like 3b)
- mespbb (mesoderm posterior bb)
- mgp (matrix Gla protein)
- msna (moesin a)
- mvp (major vault protein)
- net1 (neuroepithelial cell transforming 1)
- nog1 (noggin 1)
- notch1b (notch receptor 1b)
- nrarpa (NOTCH regulated ankyrin repeat protein a)
- pard6gb (par-6 family cell polarity regulator gamma b)
- plod1a (procollagen-lysine, 2-oxoglutarate 5-dioxygenase 1a)
- prdm5 (PR domain containing 5)
- rasl11b (RAS-like, family 11, member B)
- sdc2 (syndecan 2)
- sele (selectin E)
- sfrp5 (secreted frizzled-related protein 5)
- shha (sonic hedgehog signaling molecule a)
- shhb (sonic hedgehog signaling molecule b)
- smad1 (SMAD family member 1)
- smo (smoothened, frizzled class receptor)
- sox18 (SRY-box transcription factor 18)
- sox7 (SRY-box transcription factor 7)
- sparc (secreted protein, acidic, cysteine-rich (osteonectin))
- spry4 (sprouty homolog 4 (Drosophila))
- stab2 (stabilin 2)
- tbxta (T-box transcription factor Ta)
- tgfb3 (transforming growth factor, beta 3)
- tie1 (tyrosine kinase with immunoglobulin-like and EGF-like domains 1)
- tmem88a (transmembrane protein 88 a)
- trpv4 (transient receptor potential cation channel, subfamily V, member 4)
- wls (Wnt ligand secretion mediator)
- ybx1 (Y box binding protein 1)
